# synaptic vesicle membrane

Organism: Mus musculus
Source: Gene Ontology annotations
Aspect: cellular component
Evidence codes: EXP inferred from experiment; IBA biological aspect of ancestor; IDA direct assay; IEA electronic annotation; IEP expression pattern; IMP mutant phenotype; ISO sequence orthology; ISS sequence or structural similarity; TAS traceable author statement

The lipid bilayer surrounding a synaptic vesicle.

Genes annotated directly (73):
- Anp32e (acidic nuclear phosphoprotein 32 family member E): is active in, IDA (part of glutamatergic synapse; part of cerebellum) PMID:16420440
- Arpc2 (actin related protein 2/3 complex, subunit 2): is active in, IDA (part of hippocampal formation) PMID:34269176
- Atp2b1 (ATPase, Ca++ transporting, plasma membrane 1): located in, IDA PMID:30862855; IEA
- Atp6v1g2 (ATPase, H+ transporting, lysosomal V1 subunit G2): is active in, IBA | located in, IDA PMID:12133826
- Atp8a1 (ATPase phospholipid transporting 8A1): is active in, EXP (part of glutamatergic synapse; part of hippocampal formation) PMID:37723322; IDA (part of glutamatergic synapse; part of hippocampal formation) PMID:37723322; IEP (part of glutamatergic synapse; part of hippocampal formation) PMID:37723322; IMP (part of glutamatergic synapse; part of hippocampal formation) PMID:37723322; 1 more
- Calm1 (calmodulin 1): colocalizes with, IEA | located in, ISO
- Calm2 (calmodulin 2): colocalizes with, IEA | located in, ISO
- Calm3 (calmodulin 3): colocalizes with, IEA | located in, ISO
- Clta (clathrin light chain A): is active in, IBA; ISO | located in, ISO
- Cltb (clathrin light chain B): is active in, IBA; ISO; IEA
- Cplx3 (complexin 3): is active in, IDA (part of cerebral cortex) PMID:15911881; IDA (part of retina) PMID:15911881; IDA (part of hippocampal formation) PMID:15911881; IEP (part of cerebral cortex) PMID:15911881; 5 more
- Dlg2 (discs large MAGUK scaffold protein 2): is active in, IDA PMID:29490264
- Dmd (dystrophin, muscular dystrophy): located in, ISO; IEA
- Dnm1l (dynamin 1-like): is active in, ISO; IEA | located in, IEA
- Drd2 (dopamine receptor D2): located in, ISO; IEA
- Dtnbp1 (dystrobrevin binding protein 1): is active in, IDA (part of Schaffer collateral - CA1 synapse) PMID:16980328; IDA (part of hippocampal mossy fiber to CA3 synapse) PMID:16980328; IDA (part of hippocampal formation) PMID:16980328; IBA | located in, IDA PMID:16980328; ISS; IEA; ISO
- Gpr151 (G protein-coupled receptor 151): is active in, IDA (part of midbrain) PMID:32098843
- Gria1 (glutamate receptor, ionotropic, AMPA1 (alpha 1)): is active in, IDA PMID:29490264
- Gria2 (glutamate receptor, ionotropic, AMPA2 (alpha 2)): is active in, IDA PMID:29490264 | located in, ISO
- Grin1 (glutamate receptor, ionotropic, NMDA1 (zeta 1)): is active in, IDA PMID:29490264
- Ica1 (islet cell autoantigen 1): located in, IDA PMID:11029035; IEA
- Kif1b (kinesin family member 1B): located in, IEA | is active in, IDA PMID:11389829
- Mctp1 (multiple C2 domains, transmembrane 1): is active in, IBA | located in, IEA; ISO
- Otof (otoferlin): is active in, IDA (part of cochlear hair cell ribbon synapse) PMID:17055430; IBA | located in, IDA PMID:17055430; IEA
- Phaf1 (phagosome assembly factor 1): is active in, IBA | located in, ISO
- Phf24 (PHD finger protein 24): is active in, IDA (part of glutamatergic synapse; part of dorsal root ganglion) PMID:32306148; IMP (part of glutamatergic synapse; part of dorsal root ganglion) PMID:32306148
- Ppt1 (palmitoyl-protein thioesterase 1): is active in, IDA (part of cerebral cortex) PMID:18704195
- Prrt1 (proline-rich transmembrane protein 1): is active in, IDA PMID:29490264
- Ptprn2 (protein tyrosine phosphatase receptor type N polypeptide 2): is active in, ISO | located in, IDA PMID:19361477; IEA
- Rab26 (RAB26, member RAS oncogene family): is active in, IEA; ISO
- Rab35 (RAB35, member RAS oncogene family): is active in, ISO | located in, ISO
- Rab3a (RAB3A, member RAS oncogene family): is active in, IDA (part of brain) PMID:12167638; IEP (part of brain) PMID:12167638; IBA; ISO | located in, ISO
- Rab3b (RAB3B, member RAS oncogene family): is active in, ISO; IEA | located in, ISO
- Rab5a (RAB5A, member RAS oncogene family): is active in, IBA; ISO | located in, ISO
- Rac1 (Rac family small GTPase 1): is active in, IDA (part of hippocampal formation) PMID:34269176
- Scamp1 (secretory carrier membrane protein 1): is active in, ISO; IEA | located in, IDA PMID:12192047
- Sema4c (sema domain, immunoglobulin domain (Ig), transmembrane domain (TM) and short cytoplasmic domain, (semaphorin) 4C): is active in, IBA | located in, IDA PMID:11134026; IEA
- Slc10a4 (solute carrier family 10 (sodium/bile acid cotransporter family), member 4): is active in, IDA (part of dopaminergic synapse; part of brain) PMID:25176177; IDA (part of cholinergic synapse; part of brain) PMID:25176177; IDA (part of serotonergic synapse; part of brain) PMID:25176177; IEP (part of dopaminergic synapse; part of brain) PMID:25176177; 2 more
- Slc17a5 (solute carrier family 17 (anion/sugar transporter), member 5): is active in, IDA (part of glutamatergic synapse; part of hippocampal formation) PMID:18695252 | located in, IEA
- Slc17a6 (solute carrier family 17 (sodium-dependent inorganic phosphate cotransporter), member 6): is active in, IBA; ISO | located in, ISS; IEA; ISO
- Slc17a7 (solute carrier family 17 (sodium-dependent inorganic phosphate cotransporter), member 7): is active in, IBA; ISO | located in, IDA PMID:15860731; IEA; ISO
- Slc17a8 (solute carrier family 17 (sodium-dependent inorganic phosphate cotransporter), member 8): is active in, IDA (part of hippocampal formation) PMID:23633129; IEP (part of hippocampal formation) PMID:23633129; IMP (part of hippocampal formation) PMID:23633129; IDA (part of glutamatergic synapse; part of dorsal root ganglion) PMID:32306148; 1 more | located in, IDA PMID:12384506; IEA; ISO
- Slc18a1 (solute carrier family 18 (vesicular monoamine), member 1): is active in, IBA | located in, IEA
- Slc18a2 (solute carrier family 18 (vesicular monoamine), member 2): is active in, IBA; ISO | located in, IDA PMID:9427251; IEA; ISO
- Slc18a3 (solute carrier family 18 (vesicular monoamine), member 3): is active in, ISO | located in, IEA; ISO
- Slc18b1 (solute carrier family 18, subfamily B, member 1): is active in, IBA | located in, ISS; IEA
- Slc30a3 (solute carrier family 30 (zinc transporter), member 3): is active in, IDA (part of hippocampal mossy fiber to CA3 synapse) PMID:9990090; IDA (part of glutamatergic synapse; part of hippocampal formation) PMID:9990090; IEP (part of hippocampal mossy fiber to CA3 synapse) PMID:9990090; IEP (part of glutamatergic synapse; part of hippocampal formation) PMID:9990090; 2 more | located in, IDA PMID:15860731; IDA PMID:9356509; TAS; IEA
- Slc32a1 (solute carrier family 32 (GABA vesicular transporter), member 1): is active in, IBA; ISO; IEA
- Slc35d3 (solute carrier family 35, member D3): is active in, ISS; IEA; ISO | located in, IEA
- Slc6a17 (solute carrier family 6 (neurotransmitter transporter), member 17): is active in, ISO; IEA | located in, IEA
- Slc9b2 (solute carrier family 9, subfamily B (NHA2, cation proton antiporter 2), member 2): located in, IDA PMID:23720317; IEA
- Snca (synuclein, alpha): is active in, IDA (part of brain) PMID:28052246; IEP (part of brain) PMID:28052246; IBA
- Stx1a (syntaxin 1A (brain)): is active in, ISO | located in, IDA PMID:12805290; IEA; ISO
- Stx6 (syntaxin 6): is active in, IBA; ISO
- Stx7 (syntaxin 7): is active in, IDA PMID:34408265; IMP PMID:34408265; ISO | located in, IEA
- Sv2a (synaptic vesicle glycoprotein 2a): is active in, IBA; ISO | located in, IEA; ISO
- Svop (SV2 related protein): is active in, ISO; IEA | located in, IEA
- Syn1 (synapsin I): is active in, IBA | located in, IDA PMID:15071120; IEA
- Syn2 (synapsin II): is active in, IBA | located in, IDA PMID:15071120; IEA
- Syn3 (synapsin III): is active in, IBA | located in, IDA PMID:15071120; IEA
- Syndig1 (synapse differentiation inducing 1): is active in, IDA PMID:29490264; IBA
- Syngr1 (synaptogyrin 1): is active in, ISO | located in, IEA; ISO
- Synpr (synaptoporin): is active in, IBA; ISO | located in, TAS PMID:12271488; IEA
- Syp (synaptophysin): is active in, IDA PMID:29490264; IBA; ISO | located in, TAS PMID:12271488; IDA PMID:12805290; IDA PMID:15071120; IEA; 1 more
- Sypl1 (synaptophysin like 1): is active in, IBA; ISO
- Syt1 (synaptotagmin I): is active in, IBA; ISO | located in, IDA PMID:15071120; IEA; ISO
- Syt12 (synaptotagmin XII): is active in, IDA (part of hippocampal formation) PMID:17190793; IMP (part of hippocampal formation) PMID:17190793 | located in, IEA
- Syt5 (synaptotagmin V): is active in, IBA | located in, IEA
- Syt9 (synaptotagmin IX): is active in, IDA (part of hippocampal mossy fiber to CA3 synapse) PMID:17521570; IDA (part of olfactory bulb) PMID:17521570; IDA (part of hippocampal formation) PMID:17521570; IDA (part of striatum) PMID:17521570; 8 more | located in, IEA
- Tafa4 (TAFA chemokine like family member 4): is active in, IDA (part of glutamatergic synapse; part of dorsal root ganglion) PMID:32306148
- Tmem163 (transmembrane protein 163): is active in, IBA; ISO | located in, IDA PMID:17623043; IEA; ISO
- Unc13c (unc-13 homolog C): is active in, IBA | located in, ISO
- Vamp2 (vesicle-associated membrane protein 2): is active in, ISO | located in, IDA PMID:12192047; IDA PMID:15071120; IEA; ISO

Genes annotated directly: located in, ISS; IEA; ISO (4):
- Slc5a7 (solute carrier family 5 (choline transporter), member 7)
- Syngr2 (synaptogyrin 2)
- Rph3a (rabphilin 3A)
- Ptprs (protein tyrosine phosphatase receptor type S)

Genes annotated directly: is active in, ISO | located in, IEA (7):
- Scamp5 (secretory carrier membrane protein 5)
- Atp6v0e2 (ATPase, H+ transporting, lysosomal V0 subunit E2)
- Atp6v0a1 (ATPase, H+ transporting, lysosomal V0 subunit A1)
- Atp6ap2 (ATPase, H+ transporting, lysosomal accessory protein 2)
- Rab11b (RAB11B, member RAS oncogene family)
- Atp6v0c (ATPase, H+ transporting, lysosomal V0 subunit C)
- Atp6ap1 (ATPase, H+ transporting, lysosomal accessory protein 1)

Genes annotated directly: is active in, ISO (24):
Mal2 Rab4b Atp6v0d1 Anxa5 Gng7 Rab2a Rab4a Gnao1 Sh3gl2 Slc6a7 Syt11 Tmem230 Clcn3 Lamp1 Vti1a Rab7 Rab3c Vamp7 Rab14 Slc22a2 Cdk16 Gnb2 Vamp3 Rab10

Genes annotated directly: located in, IEA (21):
- Amph (amphiphysin)
- Atp6ap1l (ATPase, H+ transporting, lysosomal accessory protein 1-like)
- Atp6v1b2 (ATPase, H+ transporting, lysosomal V1 subunit B2)
- Atp6v1c1 (ATPase, H+ transporting, lysosomal V1 subunit C1)
- Atp6v1e1 (ATPase, H+ transporting, lysosomal V1 subunit E1)
- Atp6v1f (ATPase, H+ transporting, lysosomal V1 subunit F)
- Cbarp (calcium channel, voltage-dependent, beta subunit associated regulatory protein)
- Dgki (diacylglycerol kinase, iota)
- Dmxl2 (Dmx-like 2)
- Doc2a (double C2, alpha)
- Lamp5 (lysosomal-associated membrane protein family, member 5)
- Lrrk2 (leucine-rich repeat kinase 2)
- Prrt2 (proline-rich transmembrane protein 2)
- Septin8 (septin 8)
- Snapin (SNAP-associated protein)
- Syngr3 (synaptogyrin 3)
- Syt6 (synaptotagmin VI)
- Syt7 (synaptotagmin VII)
- Tprg1l (transformation related protein 63 regulated 1 like)
- Vamp1 (vesicle-associated membrane protein 1)
- Znrf1 (zinc and ring finger 1)

Genes annotated directly: is active in, ISO | located in, ISO; IEA (4):
Prkn, Rab27b, Rab5b, Rab5c

Genes annotated directly: located in, ISO (8):
- Mff (mitochondrial fission factor)
- Apc (APC, WNT signaling pathway regulator)
- Trpm7 (transient receptor potential cation channel, subfamily M, member 7)
- Slc2a3 (solute carrier family 2 (facilitated glucose transporter), member 3)
- Abcc8 (ATP-binding cassette, sub-family C member 8)
- Pi4k2a (phosphatidylinositol 4-kinase type 2 alpha)
- Dlg1 (discs large MAGUK scaffold protein 1)
- Gad2 (glutamic acid decarboxylase 2)

Genes annotated directly: is active in, ISO; IEA (9):
- Stx16 (syntaxin 16)
- Slc6a2 (solute carrier family 6 (neurotransmitter transporter, noradrenalin), member 2)
- Atp6v0a4 (ATPase, H+ transporting, lysosomal V0 subunit A4)
- Wfs1 (wolframin ER transmembrane glycoprotein)
- Oprk1 (opioid receptor, kappa 1)
- Oprd1 (opioid receptor, delta 1)
- Rab11a (RAB11A, member RAS oncogene family)
- Slc6a9 (solute carrier family 6 (neurotransmitter transporter, glycine), member 9)
- Dnajc5 (DnaJ heat shock protein family (Hsp40) member C5)

Genes annotated directly: is active in, IBA (8):
Syt13, Sypl2, Syt8, Unc13a, Unc13b, Borcs5, Atp6v1g3, Mctp2

Genes annotated directly: is active in, IBA; ISO | located in, IEA (4):
Stx12, Sv2c, Sv2b, Syt2

Genes annotated directly: located in, IEA; ISO (5):
Gabra2 Slc35g2 Slc4a8 Bcl2l1 Slc35f1

Further genes annotated to more specific terms (13):
Atp6v1b1, Atp6v1d, Btbd8, Doc2b, Atm, Snap29, Atp6v1h, Cltc, Sgta, Atp6v1a, Atr, Bin1, Atp6v1g1

Identifier: GO:0030672
Parent terms: is a exocytic vesicle membrane; part of synaptic vesicle
Child terms with annotated genes: extrinsic component of synaptic vesicle membrane (25)
